positive regulation of neutrophil apoptotic process
Homo sapiens, Gene Ontology annotations

Any process that activates or increases the frequency, rate, or extent of neutrophil apoptotic process.

Identifier: GO:0033031
Synonyms: up regulation of neutrophil apoptosis; up-regulation of neutrophil apoptosis; upregulation of neutrophil apoptosis
Parent terms: is a positive regulation of immune system process; is a regulation of neutrophil apoptotic process; is a positive regulation of myeloid cell apoptotic process; is a positive regulation of leukocyte apoptotic process
Regulates: positively regulates neutrophil apoptotic process
Aspect: biological process
Evidence codes: IDA direct assay; IEA electronic annotation; IMP mutant phenotype

Genes annotated directly (5):
- ANXA1 (annexin A1): involved in, IEA
- FCAR (Fc alpha receptor): involved in, IDA PMID:25339672
- HCAR2 (hydroxycarboxylic acid receptor 2): involved in, IDA PMID:17932499
- PIK3CB (phosphatidylinositol-4,5-bisphosphate 3-kinase catalytic subunit beta): involved in, IMP PMID:25339672; IEA
- PIK3CD (phosphatidylinositol-4,5-bisphosphate 3-kinase catalytic subunit delta): involved in, IMP PMID:25339672; IEA
